# re-entry into mitotic cell cycle

Organism: Homo sapiens
Source: miEAA, miRPathDB GO Biological process mature

microRNAs (7):
- hsa-let-7c-5p
- hsa-miR-503-5p
- hsa-miR-101-3p
- hsa-miR-1193
- hsa-miR-625-5p
- hsa-miR-424-5p
- hsa-miR-432-3p
